CDH3
Homo sapiens, Harmonizome dataset Pathway Commons Protein-Protein Interactions

cadherin 3, type 1, P-cadherin (placental). This gene is a classical cadherin from the cadherin superfamily. The encoded protein is a calcium-dependent cell-cell adhesion glycoprotein comprised of five extracellular cadherin repeats, a transmembrane region and a highly conserved cytoplasmic tail. This gene is located in a six-cadherin cluster in a region on the long arm of chromosome 16 that is involved in loss of heterozygosity events in breast and prostate cancer. In addition, aberrant expression of this protein is observed in cervical adenocarcinomas. Mutations in this gene have been associated with congential hypotrichosis with juvenile macular dystrophy. [provided by RefSeq, Jul 2008] (NCBI Entrez Gene Database, 1001)

Link: http://www.ncbi.nlm.nih.gov/gene/1001
Set type: interacting protein
Association: protein-protein associations from low-throughput or high-throughput protein-protein interaction data
Measurement: association by data aggregation

Genes (60):
- HNRNPA2B1 (heterogeneous nuclear ribonucleoprotein A2/B1)
- MASP1 (MBL associated serine protease 1)
- EGFR (epidermal growth factor receptor)
- MMP24 (matrix metallopeptidase 24)
- BCR (BCR activator of RhoGEF and GTPase)
- ERBB2 (erb-b2 receptor tyrosine kinase 2)
- AP2S1 (adaptor related protein complex 2 subunit sigma 1)
- AP2M1 (adaptor related protein complex 2 subunit mu 1)
- IQGAP1 (IQ motif containing GTPase activating protein 1)
- MMP16 (matrix metallopeptidase 16)
- SRC (SRC proto-oncogene, non-receptor tyrosine kinase)
- PSENEN (presenilin enhancer, gamma-secretase subunit)
- NUMB (NUMB endocytic adaptor protein)
- UBC (ubiquitin C)
- AP2A1 (adaptor related protein complex 2 subunit alpha 1)
- NECAP2 (NECAP endocytosis associated 2)
- EPS15 (epidermal growth factor receptor pathway substrate 15)
- IGF1R (insulin like growth factor 1 receptor)
- MMP25 (matrix metallopeptidase 25)
- MMP9 (matrix metallopeptidase 9)
- PSEN1 (presenilin 1)
- NCSTN (nicastrin)
- YAP1 (Yes1 associated transcriptional regulator)
- PTPN1 (protein tyrosine phosphatase non-receptor type 1)
- CTNND1 (catenin delta 1)
- CSNK2B (casein kinase 2 beta)
- MMP15 (matrix metallopeptidase 15)
- CTNNA2 (catenin alpha 2)
- FYN (FYN proto-oncogene, Src family tyrosine kinase)
- MMP14 (matrix metallopeptidase 14)
- AP2A2 (adaptor related protein complex 2 subunit alpha 2)
- CSNK2A2 (casein kinase 2 alpha 2)
- MMP21 (matrix metallopeptidase 21)
- CTNNB1 (catenin beta 1)
- MMP1 (matrix metallopeptidase 1)
- AAK1 (AP2 associated kinase 1)
- CTNND2 (catenin delta 2)
- CDH1 (cadherin 1)
- AP1B1 (adaptor related protein complex 1 subunit beta 1)
- ERBB3 (erb-b2 receptor tyrosine kinase 3)
- MMP23B (matrix metallopeptidase 23B)
- MMP19 (matrix metallopeptidase 19)
- FCHO2 (FCH and mu domain containing endocytic adaptor 2)
- PSEN2 (presenilin 2)
- FER (FER tyrosine kinase)
- AP2B1 (adaptor related protein complex 2 subunit beta 1)
- JUP (junction plakoglobin)
- APH1B (aph-1B gamma-secretase subunit)
- CTNNA1 (catenin alpha 1)
- MEA1 (male-enhanced antigen 1)
- REPS1 (RALBP1 associated Eps domain containing 1)
- MMP13 (matrix metallopeptidase 13)
- MMP27 (matrix metallopeptidase 27)
- ERBB4 (erb-b2 receptor tyrosine kinase 4)
- MMP8 (matrix metallopeptidase 8)
- MMP2 (matrix metallopeptidase 2)
- MMP20 (matrix metallopeptidase 20)
- EPS15L1 (epidermal growth factor receptor pathway substrate 15 like 1)
- MMP7 (matrix metallopeptidase 7)
- CSNK2A1 (casein kinase 2 alpha 1)
